regulation of muscle contraction (GO:0006937)
Caenorhabditis elegans, WormEnrichr library Coexpression Predicted GO Biological Process 2018

Set type: genes predicted for the term from their co-expression with genes already linked to it

Genes (200):
aat-5, abts-3, acr-19, acy-1, acy-2, aex-3, aex-6, amt-3, avr-14, bug-1, cab-1, cal-4, camt-1, cat-1, ccb-1, cdk-14, cdka-1, cdkl-1, ceh-18, ceh-24, cha-1, che-12, cho-1, cka-2, ckk-1,
ckr-2, clip-1, cmk-1, cpna-4, cpna-5, daf-37, daf-5, dat-1, dgk-1, dlk-1, dop-1, dop-2, dop-3, dop-5, dyc-1, dyn-1, eat-4, egl-10, egl-19, egl-2, egl-21, egl-36, egl-47, egl-8, F10E7.9,
F21D12.3, F54C9.7, feh-1, flp-1, flp-11, flp-12, flp-18, flp-7, flp-9, frm-3, gar-1, gar-2, gar-3, gbb-1, gbb-2, glc-3, glc-4, glr-1, glr-3, glr-5, gnrr-4, gpa-2, gpa-3, gpa-7, gpcp-1,
grk-2, hif-1, ida-1, jnk-1, jph-1, K09E9.4, kcc-2, kcnl-2, kin-1, kin-2, kin-29, klu-1, klu-2, kvs-1, lad-2, lgc-30, lgc-38, lgc-39, lgc-46, lgc-50, lgc-55, lgc-56, lgc-57, lgc-58, lin-14,
lin-2, lite-1, lron-14, M03C11.1, madd-4, marc-5, mec-1, mec-18, mec-2, mec-4, mec-7, mec-9, mgl-2, mgl-3, mod-1, nca-2, ncx-4, nlg-1, nlp-1, nlp-14, npr-16, npr-18, npr-27, npr-3, olrn-1,
pde-1, pde-3, pde-4, pdfr-1, pkc-1, plc-1, ptl-1, ptp-3, qui-1, rab-3, rab-37, rbf-1, rga-6, rimb-1, sad-1, saeg-1, sbt-1, scd-2, sem-4, ser-2, slo-1, slo-2, snet-1, snf-11, sng-1,
snn-1, snt-1, snt-3, snt-4, snt-7, sol-1, sta-1, sulp-1, syd-1, tag-180, tax-6, tbc-16, tbc-8, tig-2, tmc-1, tom-1, tpa-1, trk-1, trp-1, trp-2, twk-17, twk-29, twk-43, twnk-1, tyra-3,
ubc-17, ubc-21, unc-10, unc-103, unc-104, unc-13, unc-14, unc-17, unc-18, unc-2, unc-25, unc-36, unc-41, unc-43, unc-47, unc-49, unc-58, unc-64, unc-7, unc-73, unc-77, unc-79, unc-8, unc-80, unc-9
